NOSCAPINE
Homo sapiens, Probes & Drugs

Targets (37):
- TUBA1B (tubulin alpha 1b): biochemical pActivity 5.73
- SLC22A2 (solute carrier family 22 member 2): cellular pActivity 5.58
- TUBB4A (tubulin beta 4A class IVa): biochemical pActivity 6.24
- MEN1 (menin 1): biochemical pActivity 4.4
- CYP3A4 (cytochrome P450 family 3 subfamily A member 4): biochemical pActivity 5.6
- KMT2A (lysine methyltransferase 2A): biochemical pActivity 4.4
- KCNH2 (potassium voltage-gated channel subfamily H member 2): biochemical pActivity 4.82
- CYP2D6 (cytochrome P450 family 2 subfamily D member 6 (gene/pseudogene)): biochemical pActivity 4.8
- TUBB8 (tubulin beta 8 class VIII): biochemical pActivity 6.24
- CYP2C19 (cytochrome P450 family 2 subfamily C member 19): biochemical pActivity 6.15; cellular pActivity 6.4
- TUBB2B (tubulin beta 2B class IIb): biochemical pActivity 6.24
- MLNR (motilin receptor): biochemical pActivity 4.71
- TUBB6 (tubulin beta 6 class V): biochemical pActivity 6.24
- TUBB2A (tubulin beta 2A class IIa): biochemical pActivity 6.24
- CYP1A2 (cytochrome P450 family 1 subfamily A member 2): biochemical pActivity 4.5
- LEF: biochemical pActivity 4.9
- GHSR (growth hormone secretagogue receptor): biochemical pActivity 6.49
- PTGS2 (prostaglandin-endoperoxide synthase 2): biochemical pActivity 5.08
- TUBA3C (tubulin alpha 3c): biochemical pActivity 5.73
- PTGS1 (prostaglandin-endoperoxide synthase 1): biochemical pActivity 4.75
- TUBA3E (tubulin alpha 3e): biochemical pActivity 5.73
- TUBB1 (tubulin beta 1 class VI): biochemical pActivity 6.24
- HTR2A (5-hydroxytryptamine receptor 2A): biochemical pActivity 4.94
- SLC47A1 (solute carrier family 47 member 1): cellular pActivity 4.46
- TUBB8B (tubulin beta 8B): biochemical pActivity 6.24
- TUBA4A (tubulin alpha 4a): biochemical pActivity 5.73
- TUBB4B (tubulin beta 4B class IVb): biochemical pActivity 6.24
- MAPK1 (mitogen-activated protein kinase 1): biochemical pActivity 4.5
- TUBA1C (tubulin alpha 1c): biochemical pActivity 5.73
- CHRM1 (cholinergic receptor muscarinic 1): biochemical pActivity 6.9
- AMPC: biochemical pActivity 4.4
- CYP2C9 (cytochrome P450 family 2 subfamily C member 9): biochemical pActivity 5.7; cellular pActivity 5.09
- ADRB1 (adrenoceptor beta 1): biochemical pActivity 5.06
- TUBA1A (tubulin alpha 1a): biochemical pActivity 5.73
- TUBB (tubulin beta class I): biochemical pActivity 6.24
- AGTR1 (angiotensin II receptor type 1): biochemical pActivity 6.2
- TUBB3 (tubulin beta 3 class III): biochemical pActivity 6.24
